Organism: Rattus norvegicus
Source: Gene Ontology annotations
Aspect: molecular function
Evidence codes: IBA biological aspect of ancestor; IDA direct assay; IEA electronic annotation; ISO sequence orthology; ISS sequence or structural similarity

Genes annotated directly (3):
- Alas1: enables, IDA PMID:16125296; IDA PMID:3182776; IEA; ISS; 2 more
- Gcat (glycine C-acetyltransferase): enables, IEA
- Alas2: enables, IDA PMID:15181459; IDA PMID:8407861; IEA; ISS; 2 more

GO term: 5-aminolevulinate synthase activity
Catalysis of the reaction: glycine + H+ + succinyl-CoA = 5-aminolevulinate + CO2 + CoA.
Identifier: GO:0003870
Parent terms: is a N-succinyltransferase activity
